Organism: Rattus norvegicus
Source: miEAA, GO Annotations indirect mature

microRNAs (2):
rno-miR-344b-1-3p, rno-miR-144-3p

microRNA set: positive regulation of neutrophil migration (GO:1902624)
